Organism: Drosophila melanogaster
Source: Alliance of Genome Resources curated wild-type expression

Genes expressed here (1):
- 5-HT7 (5-hydroxytryptamine (serotonin) receptor 7): (adult stage, in situ reporter) PMID:34696823

Structure: adult ellipsoid body ring neuron R3p
Ring neuron R3 that has axonal projections predominantly restricted to, and densely filling, the ellipsoid body inner posterior domain, with some projections extending anteriorly and entering the inner central domain (Omoto et al., 2018). Dendritic branches form microglomerular shapes in the posterior part of the inferior bulb (Omoto et al., 2018). Its activity increases the amount of daytime sleep (Yan et al., 2023).
Identifier: FBbt:00047040
Synonyms: ER3p; ring neuron R3 posterior
Parent terms: is a adult ellipsoid body ring neuron R3
